Regulator: PAX3 (paired box 3)
Organism: Homo sapiens
Source: RegNetwork

Targets (17):
BCL2L1, CIB1, CXCR4, DAXX, DPYSL2, ETS1, MEOX1, MEOX2, MET, MITF, MSX1, PAX3, RNMT, SHH, SOX10, SOX8, WWTR1
